Organism: Homo sapiens
Source: KEA3, NetworKIN library
Content: substrates predicted by NetworKIN

Predicted substrates (633):
PNN, NHERF1, SAP30, GFAP, ATL2, NCF2, ASPM, NFKB2, VCL, HDAC1, DUSP1, ERBB3, AICDA, CRKL, ARHGAP21, ICAM3, TGFBR1, GJA1, MAPK14, NADK, DNTT, HMOX1, NCOR2, TRIM33, NONO,
KAT7, MIP, SRRM1, STXBP4, CTBP1, VLDLR, MTOR, NOS2, WAS, ARAF, FLNA, KCNN2, AIFM1, CASP3, SRGAP3, ADRA2A, MAFA, IRAK3, CRTC2, HSPA5, PC, S1PR3, PLA2G4A, DDX5, U2AF1,
SYK, S1PR1, NCOR1, ELMO1, PIK3C3, PRKCZ, ADAM17, CAT, SLC2A1, EP300, GTF3C1, ARHGEF12, MEN1, ACTG2, PCF11, IKBKG, CDC42EP1, FOXG1, CARD11, CLIP1, RPL13, BABAM1, KMT2A, CENPE, FOXO1,
FLNC, DAPP1, GNAZ, DECR1, VAV3, LMNB1, ENSP00000400259, RASGRF2, APP, TERF2IP, TESK1, ILK, VCP, PFKFB2, SRSF9, IL16, PIK3CB, NF2, SMARCC1, CCND1, NUP155, PFKP, HSP90AB1, NUP93, ZFP36L1,
MEFV, FGF2, BRAF, RALA, RBM8A, YY1, KHDRBS1, ERBB2, RAF1, GSK3A, CREB1, FSHR, MAP3K1, VASP, STX4, FGD1, PPP1R3D, RAP1B, EPB41L1, CUX1, RALGAPA2, HNRNPA2B1, HNF4A, PSMD9, GRB14,
NFE2, SRSF1, PIKFYVE, YBX3, FOS, ZYX, ITPR3, AXIN1, ANAPC1, NCF1C, ESR1, FNBP4, CSNK1D, CCR7, ARHGEF7, MKI67, POLDIP3, CAMK2B, LYN, MBD3, PHIP, MYO18A, LRPAP1, RSF1, PRDM2,
PRKAG2, ALYREF, PIK3CD, CDK16, SRSF2, XRCC6, KIF4A, HTRA2, TSC1, PTK2B, IRS1, TBL1XR1, TUBGCP3, SRSF5, BECN1, LUC7L3, TERF1, PLCB3, NDRG1, SMARCC2, PKP4, FOXO3, PDK1, EGFR, FOSL1,
SH2B2, TJP1, MYLK, CYBA, SKP2, RANBP3, PSMD11, TSC2, CCNE1, CD44, TAL1, SIK1, GRB2, KCNJ1, PARD3, SLC2A4, VAV2, APPL1, HSPB1, CBLB, KHSRP, ATN1, CCT2, IQSEC1, FPGS,
ITPKB, AKAP12, JUN, PPP1CB, SOS1, RBBP6, LAMA1, PRR5, ABI1, PRPF8, PAWR, TP53BP1, NOTCH1, PPP1R3A, ENAH, ETV5, PHKA1, HSF1, BX276089.2, NCK1, GRB10, RALBP1, HAND1, RRAD, RNF31,
TBC1D1, CPSF7, SNX18, TJP2, PRKDC, YWHAH, ACSS2, MYCBP2, PLXNB1, PTPN3, NOS1, CTTN, MAPKAP1, TP53BP2, ALDH7A1, TPCN1, KCNJ11, RPTOR, GPI, RGS3, TERT, MAP7, SP1, PTPN12, OPRD1,
DNMT3B, HUWE1, GRM5, BCAR3, STK4, STAT3, TRAF2, SGTA, KIF13B, CFLAR, RAB11FIP5, ARHGEF6, MAP2K4, SLC9A1, TOPBP1, NDRG2, MLST8, KSR1, DOCK10, RALGAPB, MAP1S, PDHA1, FANCA, GLI2, RBM5,
SNRNP70, RAPGEF2, MAPK8IP1, FOSL2, PLEC, TCF20, NPM1, PAK2, UBAP2L, GIGYF1, APC, MAP4, HNRNPA1, SCAP, AKT2, BCR, HTT, SGTB, FRS2, SFN, PPP1R12A, ARID4A, PPP1R9B, IRAK1, PPIG,
DNAJC5, NEFL, IL2RA, LIMK1, PCK2, ARHGAP29, SYTL1, GYS1, NOS3, PXN, SIK2, CELF1, CCAR1, PIP4K2A, WT1, MYC, CEP135, STK11, WASF2, ACTA1, EZH2, SMG6, TAB2, MFF, CEBPB,
SRSF11, BCL10, RPS7, HTR2A, MICAL1, KIF23, SQSTM1, RACGAP1, ITGB4, ARHGAP45, PIK3R5, SRGAP2, PTPN1, APAF1, ABLIM1, NUP153, GPRIN1, SORBS3, TBX3, CCNB1, MTDH, RPS6KB1, MAST2, DIXDC1, MYOG,
MNX1, NFATC2, DNM2, FHOD1, MCM4, GATA4, JAK3, ALMS1, CDC25B, PRKCI, ABLIM3, RYR2, LMNA, ATRX, FDX1, TP53, SPP1, BRCA1, USP8, TNIK, ITSN1, EIF5B, CTNND2, SEC24B, MELK,
SDCBP, EVI5, YWHAB, DDX23, ASAP2, OPRM1, PRKD1, SORBS1, ACIN1, RAB5A, YWHAZ, EEA1, HSPA4, ACTG1, CARHSP1, MLH1, TNS1, CDH1, STAT5A, IKBKB, LCK, MEF2C, NRP1, REPS2, MAP2,
RIPK2, NKTR, OGT, AKT1, PRKCA, RBM15, CD40LG, PDCD4, GMIP, YBX1, CREBBP, ACTB, DSP, HSPA8, ATF2, MADD, SETD1A, TEP1, GATA1, PPARGC1A, TNFRSF10A, NGFR, PTGER4, BAD, MRE11,
NEDD4L, PRKCQ, EDNRA, C5AR1, CD2AP, PPP3CA, MSN, PKD2, BCL2L1, CTNND1, APBB1IP, RIN1, SRF, E2F1, FIP1L1, CDKN1B, NFKBIA, HSP90AA1, PTGS2, NT5C, SEMA4B, ADCY6, CABLES1, SMAD3, FASN,
TRIO, RPL18A, CDK6, XPO1, WNK1, CLASP1, EGR1, PTEN, EIF2S1, ACAP1, CHUK, MAST3, AC137834.1, RHOB, JAK1, SRSF7, MAP3K11, AMPH, GTF2F1, SF3B2, MAP3K5, SUB1, INSR, CASP9, PFKFB3,
PPP1R8, EPHA2, UBN1, MAST1, INCENP, BCAR1, EIF4EBP1, MCL1, ARHGAP17, PKN2, ATR, MAP3K8, MINK1, RP1-21O18.1, KALRN, EIF2AK3, RNF11, CASP8, DOCK4, UBTF, JUNB, STAR, BRF1, EPS8, WIPF1,
NCOA3, RNPS1, SIRT1, APLP2, NR4A2, ARHGDIA, LPAR1, FLCN, PI3, SETDB1, GAB2, RCC2, NKX3-1, ADAM22, CRK, VIM, ARFIP2, MAP1B, MYOD1, PYGL, PDPK1, TOP2A, TBC1D4, BCL2L11, BACH2,
AR, RAPGEF6, CTNNB1, MST1R, MAGI2, NOLC1, PDX1, MMP2, PPARGC1B, KANK1, CDCA8, PIK3C2A, PRR5L, IRS2, SMAD2, ACLY, PARP1, NUSAP1, MDM4, CAPN1, KRT10, PRKAR2A, RHOA, DOK1, MARK1,
TNFRSF8, RARA, EIF4ENIF1, BTK, UBR5, CSN1S1, ITGB1BP1, DAPK3, EVPL, SLC9A3, TRPV6, CHD4, PPP1CC, SPRY2, AGAP2, EIF4B, PSMA5, MYF6, SETD2, AHNAK2, PPFIBP2, GYS2, PPP1R1B, RTKN, EZR,
SRSF6, STAMBP, PREX1, SMAD4, IQGAP2, ATXN1, RELA, TIAM1, PIP5K1C, NF1, CDC25A, MSH6, ASS1, MYO5A, FADD, INPPL1, CACNG2, HOMER3, SYNGAP1, DMWD, XIAP, FOXO4, MXD1, SRSF4, RASSF1,
BLNK, GTF2I, FANCD2, PROX1, SRSF3, PLD2, DSN1, CCNT1, PPP1R1A, SRC, BCOR, COBL, ATRIP, RICTOR, PDE3B, UBASH3B, DNAJC2, COL17A1, PDE3A, PIK3R1, PRKACA, BAIAP2, ERRFI1, CHEK1, RPS6,
BLVRA, SYN1, DNM1, GTSE1, FES, CD4, RASGRF1, NRIP1

Kinase: PKBalpha
